Curated Gene Ontology annotations of one organism
Evidence codes: ISS sequence or structural similarity

mitochondrial inner membrane (cellular component, GO:0005743)
- MT-CYB (Cytochrome b): located in, ISS

Organism: Blarina carolinensis
